Organism: Homo sapiens
Source: Harmonizome dataset CTD Gene-Chemical Interactions
Set type: chemical
Association: gene-chemical associations by manual literature curation
Measurement: association by literature curation

Genes (8):
IL18, IL1B, CCL2, CCL3, VWF, CXCL1, PROC, FGA

Set: Latex
A milky usually white fluid that is produced by cells of various seed plants (as of the milkweed, spurge, and poppy families) and is the source of rubber, gutta-percha, chicle, and balata. (BRENDA Tissue and Enzyme Source Ontology, BTO_0000710)
Link: http://ctdbase.org/detail.go?type=chem&acc=D007840
